Disease: bronchiectasis 2
Species: Homo sapiens
Database: Alliance of Genome Resources disease annotations
Description: A bronchiectasis that has material basis in mutation in the gene encoding the alpha subunit of the epithelial sodium channel.
Identifier: DOID:0080527
Synonyms: BESC2; Bronchiectasis with or without Elevated Sweat Chloride 2; IDIOPATHIC BRONCHIECTASIS
Parent terms: is a autosomal dominant disease; is a bronchiectasis
Evidence codes: IAGP association of genotype and phenotype

Associated genes (1):
- SCNN1A (sodium channel epithelial 1 subunit alpha): implicated, IAGP
